Organism: Caenorhabditis elegans
Source: Alliance of Genome Resources disease annotations
Further genes annotated only to more specific terms: 901
Evidence codes: IEA electronic annotation

Associated genes (41):
- dbl-1 (Protein dbl-1): implicated via orthology, IEA based on Bmp4 (Mmu)
- dop-4 (Dopamine receptor 4): implicated via orthology, IEA based on Adra1a (Rno)
- emb-9 (Collagen alpha-1(IV) chain): implicated via orthology, IEA based on Col4a5 (Rno)
- F35B3.7 (Leucine-rich repeat-containing protein): implicated via orthology, IEA based on Lzts2 (Mmu)
- ifa-1 (Intermediate filament protein A;Intermediate filament protein ifa-1): implicated via orthology, IEA based on Gfap (Rno), Vim (Rno)
- ifa-3 (Intermediate filament protein ifa-3): implicated via orthology, IEA based on Gfap (Rno), Vim (Rno)
- let-2 (Collagen alpha-2(IV) chain): implicated via orthology, IEA based on COL4A4 (Hsa)
- mpk-1 (Mitogen-activated protein kinase mpk-1): marker via orthology, IEA based on Mapk1 (Rno)
- ser-1 (G-protein coupled receptors family 1 profile domain-containing protein): implicated via orthology, IEA based on HTR2A (Hsa), Htr2a (Rno)
- ser-5 (G-protein coupled receptors family 1 profile domain-containing protein): implicated via orthology, IEA based on Adra1a (Rno)
- ugt-10 (glucuronosyltransferase): implicated via orthology, IEA based on Ugt1a1 (Rno)
- ugt-12 (glucuronosyltransferase): implicated via orthology, IEA based on Ugt1a1 (Rno)
- ugt-13 (glucuronosyltransferase): implicated via orthology, IEA based on Ugt1a1 (Rno)
- ugt-15 (UDP-glucuronosyltransferase): implicated via orthology, IEA based on Ugt1a1 (Rno)
- ugt-16 (UDP-glucuronosyltransferase): implicated via orthology, IEA based on Ugt1a1 (Rno)
- ugt-17 (glucuronosyltransferase): implicated via orthology, IEA based on Ugt1a1 (Rno)
- ugt-18 (UDP-glucuronosyltransferase): implicated via orthology, IEA based on Ugt1a1 (Rno)
- ugt-19 (glucuronosyltransferase): implicated via orthology, IEA based on Ugt1a1 (Rno)
- ugt-20 (glucuronosyltransferase): implicated via orthology, IEA based on Ugt1a1 (Rno)
- ugt-21 (UDP-glucuronosyltransferase): implicated via orthology, IEA based on Ugt1a1 (Rno)
- ugt-22 (UDP-glucuronosyltransferase): implicated via orthology, IEA based on Ugt1a1 (Rno)
- ugt-23 (UDP-glucuronosyltransferase): implicated via orthology, IEA based on Ugt1a1 (Rno)
- ugt-25 (UDP-glucuronosyltransferase): implicated via orthology, IEA based on Ugt1a1 (Rno)
- ugt-26 (UDP-glucuronosyltransferase): implicated via orthology, IEA based on Ugt1a1 (Rno)
- ugt-27 (UDP-glucuronosyltransferase): implicated via orthology, IEA based on Ugt1a1 (Rno)
- ugt-29 (glucuronosyltransferase): implicated via orthology, IEA based on Ugt1a1 (Rno)
- ugt-32 (glucuronosyltransferase): implicated via orthology, IEA based on Ugt1a1 (Rno)
- ugt-34 (glucuronosyltransferase): implicated via orthology, IEA based on Ugt1a1 (Rno)
- ugt-44 (glucuronosyltransferase): implicated via orthology, IEA based on Ugt1a1 (Rno)
- ugt-45 (glucuronosyltransferase): implicated via orthology, IEA based on Ugt1a1 (Rno)
- ugt-46 (Putative UDP-glucuronosyltransferase ugt-46;glucuronosyltransferase): implicated via orthology, IEA based on Ugt1a1 (Rno)
- ugt-47 (Putative UDP-glucuronosyltransferase ugt-47): implicated via orthology, IEA based on Ugt1a1 (Rno)
- ugt-48 (Putative UDP-glucuronosyltransferase ugt-48): implicated via orthology, IEA based on Ugt1a1 (Rno)
- ugt-49 (UDP-glucuronosyltransferase): implicated via orthology, IEA based on Ugt1a1 (Rno)
- ugt-50 (Putative UDP-glucuronosyltransferase ugt-50;UDP-glucuronosyltransferase;glucuronosyltransferase): implicated via orthology, IEA based on Ugt1a1 (Rno)
- ugt-61 (UDP-glucuronosyltransferase): implicated via orthology, IEA based on Ugt1a1 (Rno)
- ugt-62 (UDP-glucuronosyltransferase): implicated via orthology, IEA based on Ugt1a1 (Rno)
- ugt-66 (UDP-glucuronosyltransferase): implicated via orthology, IEA based on Ugt1a1 (Rno)
- ugt-67 (glucuronosyltransferase): implicated via orthology, IEA based on Ugt1a1 (Rno)
- ugt-7 (glucuronosyltransferase): implicated via orthology, IEA based on Ugt1a1 (Rno)
- ugt-8 (glucuronosyltransferase): implicated via orthology, IEA based on Ugt1a1 (Rno)

Disease: urinary system disease
A disease of anatomical entity that is located in kidney, ureter, bladder and urethra.
Identifier: DOID:18
Synonyms: ABNORMALITY OF THE URINARY SYSTEM; non-neoplastic urinary tract disease; urinary system disorder; urinary tract disease; urological disease; urological diseases
Parent terms: is a Urogenital Diseases
Child terms with annotated genes: urofacial syndrome (1); urolithiasis (34); urinary tract infection (2); congenital anomalies of kidney and urinary tract syndrome with or without hearing loss, abnormal ears, or developmental delay (4); ureteral disease (48); bladder disease (217); urinary system cancer (284); urinary tract obstruction (65); kidney disease (842); urinary system benign neoplasm (3); urethral disease (10); Urination Disorders (193)
